GO term: alpha-N-acetylglucosaminidase activity
Species: Arabidopsis thaliana
Database: Gene Ontology annotations
Description: Catalysis of the hydrolysis of terminal non-reducing N-acetyl-D-glucosamine residues in N-acetyl-alpha-D-glucosaminides.
Identifier: GO:0004561
Parent terms: is a hexosaminidase activity
Aspect: molecular function
Evidence codes: IBA biological aspect of ancestor; IEA electronic annotation

Genes annotated directly (1):
- CYL1 (alpha-N-acetylglucosaminidase family / NAGLU family): enables, IEA; IBA
